CSNK1D (Homo sapiens): relations recorded in curated interaction databases

CSNK1D interacts with ABHD10 (IntAct/BioGRID) [PMID 32707033]; AHCY (IntAct) [PMID 28877994]; AKAP9 (IntAct/BioGRID/HPRD) [PMID 12270714, 28514442, 32707033, 33961781]; ANKRD49 (IntAct/BioGRID) [PMID 28514442, 32707033, 33961781]; ANLN (BioGRID) [PMID 31586073]; APC (BioGRID) [PMID 29045831]; APEX1 (BioGRID) [PMID 28986522]; APP (IntAct/BioGRID) [PMID 21244100, 21832049, 32814053]; APPBP2 (IntAct) [PMID 32814053]; ARFGAP1 (HPRD) [PMID 12181329]; ARHGAP21 (BioGRID) [PMID 32203420]; ARHGAP22 (IntAct/BioGRID) [PMID 32707033, 33961781]; ARHGAP26 (IntAct/BioGRID) [PMID 32203420]; ATG4B (BioGRID) [PMID 33961781]; ATM (BioGRID) [PMID 22976441]; ATOH1 (BioGRID) [PMID 27542412]; ATP5PO (IntAct/BioGRID) [PMID 32707033]; ATXN2L (BioGRID) [PMID 24981860]; AXIN1 (IntAct/BioGRID) [PMID 26496610]; BACE1 (IntAct/BioGRID/HPRD) [PMID 11278841, 25241761]; BCAN (IntAct) [PMID 32814053]; BICD2 (BioGRID) [PMID 28718761]; BRCA1 (BioGRID) [PMID 25184681]; BYSL (IntAct/BioGRID) [PMID 22939629, 32707033, 35271311]; C1orf35 (BioGRID) [PMID 24981860].
CSNK1D interacts with C6orf141 (BioGRID) [PMID 33961781]; CACNG2 (IntAct/BioGRID) [PMID 26186194, 28514442, 33961781]; CACNG4 (BioGRID) [PMID 26186194]; CACNG5 (IntAct/BioGRID) [PMID 28514442, 33961781]; CALCOCO2 (BioGRID) [PMID 33545068]; CALHM1 (IntAct) [PMID 32814053]; CANX (IntAct/BioGRID) [PMID 32707033]; CAPZB (BioGRID) [PMID 35271311]; CAV1 (IntAct) [PMID 32814053]; CBX4 (BioGRID) [PMID 24981860]; CBX5 (IntAct) [PMID 32814053]; CCDC14 (IntAct/BioGRID) [PMID 32296183]; CCNA1 (IntAct) [PMID 17353931]; CCNT1 (IntAct/BioGRID) [PMID 24981860]; CCNT2 (BioGRID) [PMID 24981860]; CDC23 (BioGRID) [PMID 36736316]; CDH1 (BioGRID) [PMID 25468996]; CDK5 (HPRD) [PMID 10500146]; CDK9 (BioGRID) [PMID 24981860]; CEP128 (IntAct/BioGRID) [PMID 26638075]; CIAO1 (IntAct/BioGRID) [PMID 24981860]; CPSF7 (BioGRID) [PMID 24981860]; CRAMP1 (IntAct) [PMID 21900206]; CREB1 (BioGRID) [PMID 17209043]; CRH (IntAct) [PMID 32814053].
CSNK1D interacts with CRY1 (IntAct/BioGRID) [PMID 28514442, 32707033, 33961781]; CRY2 (IntAct/BioGRID) [PMID 28514442, 32707033, 33961781]; CSNK1A1 (IntAct/BioGRID) [PMID 23455922, 32707033, 35271311]; CSNK1E (IntAct/BioGRID) [PMID 23455922, 28514442, 33961781, 35271311]; CTNNB1 (HPRD) [PMID 12000790]; CTTN (IntAct/BioGRID) [PMID 24981860, 28877994]; DAP3 (IntAct/BioGRID) [PMID 26496610]; DBNDD1 (IntAct/BioGRID) [PMID 32707033, 33961781]; DBNDD2 (BioGRID) [PMID 16618118]; DCAF13 (BioGRID) [PMID 24981860]; DCK (BioGRID) [PMID 36736316]; DDX42 (BioGRID) [PMID 24981860]; DDX56 (BioGRID) [PMID 24981860]; DDX6 (BioGRID) [PMID 24981860]; DR1 (IntAct) [PMID 32814053]; DRD3 (BioGRID) [PMID 33961781]; DRICH1 (IntAct/BioGRID) [PMID 26186194, 32296183]; DVL1 (BioGRID/HPRD) [PMID 11818547]; DVL2 (BioGRID) [PMID 31340145, 36398662]; DVL3 (IntAct/BioGRID/HPRD) [PMID 16189514, 25416956]; DYNLL1 (IntAct/BioGRID) [PMID 32707033]; ECM1 (IntAct/BioGRID) [PMID 32707033]; ELP1 (IntAct/BioGRID) [PMID 32707033]; ELP2 (IntAct/BioGRID) [PMID 32707033]; ELP3 (IntAct/BioGRID) [PMID 32707033].
CSNK1D interacts with ENG (IntAct/BioGRID) [PMID 31540324]; EPB41L2 (BioGRID) [PMID 24981860]; ERP44 (IntAct) [PMID 32814053]; EVI5 (IntAct/BioGRID) [PMID 32296183]; EZH2 (BioGRID) [PMID 27634302]; FADD (IntAct/BioGRID) [PMID 30561431]; FAM110A (IntAct/BioGRID) [PMID 32707033]; FAM110B (IntAct/BioGRID) [PMID 28514442, 32707033, 33961781]; FAM110C (IntAct/BioGRID) [PMID 32707033]; FAM110D (BioGRID) [PMID 33961781]; FAM199X (IntAct/BioGRID) [PMID 28514442, 32707033, 33961781]; FAM76A (BioGRID) [PMID 24981860]; FAM76B (BioGRID) [PMID 24981860]; FAM83A (IntAct) [PMID 29789297]; FAM83B (IntAct/BioGRID) [PMID 29789297, 32707033]; FAM83D (IntAct/BioGRID) [PMID 28514442, 32707033, 33961781, 36736316]; FAM83E (IntAct) [PMID 29789297]; FAM83G (IntAct) [PMID 29789297]; FAM83H (IntAct/BioGRID) [PMID 26496610, 28514442, 29789297, 32707033, 33961781]; FAM98A (BioGRID) [PMID 24981860]; FHL1 (BioGRID) [PMID 19139564]; FIP1L1 (BioGRID) [PMID 24981860]; FIZ1 (BioGRID) [PMID 24981860]; FKBPL (IntAct/BioGRID) [PMID 28514442, 32707033, 33961781]; FOS (BioGRID) [PMID 33961781].
CSNK1D interacts with FTL (BioGRID) [PMID 33961781]; FUS (IntAct) [PMID 32814053]; FZR1 (BioGRID) [PMID 33306668, 36736316]; G3BP2 (BioGRID) [PMID 24981860]; GAPVD1 (IntAct/BioGRID) [PMID 28514442, 32707033, 33961781, 35271311, 36736316]; GATD3 (BioGRID) [PMID 33961781]; GEMIN7 (IntAct/BioGRID) [PMID 26496610]; GJA1 (IntAct/BioGRID/HPRD) [PMID 12270943, 32814053]; GORASP2 (IntAct) [PMID 32814053]; GRK2 (IntAct) [PMID 32814053]; GTF2B (IntAct) [PMID 32814053]; GTF3C3 (IntAct) [PMID 32814053]; GTPBP4 (BioGRID) [PMID 24981860]; HEXIM1 (IntAct/BioGRID) [PMID 24981860]; HIF1A (BioGRID) [PMID 20699359]; HMMR (IntAct/BioGRID) [PMID 28514442, 33961781]; HNRNPH1 (BioGRID) [PMID 26760575]; HNRNPL (BioGRID) [PMID 28611215]; HOXA5 (BioGRID) [PMID 24981860]; HSPA8 (IntAct/BioGRID) [PMID 27684187, 28514442, 33961781]; HTT (IntAct) [PMID 32814053]; IKBKG (IntAct/BioGRID) [PMID 30561431]; IKZF4 (IntAct/BioGRID) [PMID 32296183]; IMPDH1 (BioGRID) [PMID 33961781]; JPT2 (BioGRID) [PMID 21900206].
CSNK1D interacts with JUN (IntAct) [PMID 25609649]; KCTD17 (BioGRID) [PMID 26186194, 33961781]; KDR (BioGRID) [PMID 22711876]; KIF14 (BioGRID) [PMID 31586073]; KIF20A (BioGRID) [PMID 31586073]; KIF23 (BioGRID) [PMID 31586073]; KLC1 (IntAct/BioGRID) [PMID 26496610]; KLHL22 (IntAct/BioGRID) [PMID 32707033]; KMT5A (BioGRID) [PMID 26666832]; LDLRAD4 (BioGRID) [PMID 26186194]; LIG4 (IntAct/BioGRID) [PMID 32707033]; LNX1 (BioGRID) [PMID 29121065]; LRP8 (IntAct) [PMID 32814053]; LRPAP1 (BioGRID) [PMID 24981860]; LRRK2 (IntAct) [PMID 25500533, 32814053]; LTV1 (IntAct/BioGRID) [PMID 32707033]; LURAP1 (IntAct/BioGRID) [PMID 25416956]; LZTS2 (IntAct/BioGRID) [PMID 32296183, 33420362]; MAF1 (IntAct/BioGRID) [PMID 26186194, 28514442, 33961781]; MAPK14 (IntAct) [PMID 32814053]; MAPT (IntAct/BioGRID) [PMID 14761950, 16618118, 17101137, 19014373, 35063084]; MARK4 (IntAct) [PMID 32814053]; MCC (IntAct/BioGRID) [PMID 17353931, 32707033, 33961781]; MDM2 (IntAct/BioGRID) [PMID 16870621, 20708156, 22976441]; MECP2 (BioGRID) [PMID 24981860].
CSNK1D interacts with MEPCE (BioGRID) [PMID 24981860]; MFAP1 (BioGRID) [PMID 24981860]; MICU2 (BioGRID) [PMID 26186194]; MRPS34 (IntAct/BioGRID) [PMID 32707033]; MTMR4 (BioGRID) [PMID 28675297]; MTSS1 (BioGRID) [PMID 24318128]; MYC (BioGRID) [PMID 35013218]; NAPA (IntAct) [PMID 28877994]; NAPG (IntAct) [PMID 28877994]; NEDD4 (BioGRID) [PMID 24657926]; NEUROG3 (BioGRID) [PMID 33961781]; NF2 (IntAct) [PMID 32814053]; NFATC1 (BioGRID) [PMID 27637333]; NFATC2 (BioGRID) [PMID 27637333]; NOB1 (BioGRID) [PMID 26344197]; NPSR1 (BioGRID) [PMID 33961781]; NSRP1 (BioGRID) [PMID 24981860]; NUFIP2 (BioGRID) [PMID 24981860]; NXF2 (IntAct/BioGRID) [PMID 28514442, 33961781]; NXF2B (IntAct/BioGRID) [PMID 28514442, 33961781]; OPTN (BioGRID) [PMID 33545068]; ORMDL3 (BioGRID) [PMID 33961781]; OTULIN (BioGRID) [PMID 36398858]; PAK5 (IntAct/BioGRID) [PMID 32296183]; PAXIP1 (IntAct) [PMID 32814053].
CSNK1D interacts with PCM1 (IntAct/BioGRID) [PMID 26638075, 32707033]; PDE4DIP (IntAct/BioGRID) [PMID 28514442, 33961781]; PDPK1 (IntAct/BioGRID) [PMID 31980649, 34353330]; PER1 (BIND/IntAct/BioGRID/HPRD) [PMID 11165242, 15800623, 28514442, 32707033, 33961781]; PER2 (BIND/IntAct/DIP/BioGRID/HPRD) [PMID 15800623, 21179498, 23555304, 26496610, 32296183, 33961781]; PER3 (BIND/HPRD) [PMID 11865049, 15800623]; PFN2 (BioGRID) [PMID 33961781]; PHGDH (IntAct) [PMID 28877994]; PLEKHA4 (BioGRID) [PMID 31091453]; PLEKHA7 (IntAct) [PMID 28877994]; PLPP1 (IntAct) [PMID 32814053]; PML (BioGRID) [PMID 18246126]; POP1 (BioGRID) [PMID 24981860]; PPIL4 (BioGRID) [PMID 24981860]; PPM1B (BioGRID) [PMID 26344197]; PPP1R10 (BioGRID) [PMID 24981860]; PPP1R14A (BioGRID/HPRD) [PMID 15003508]; PPP2R1A (IntAct/BioGRID) [PMID 32707033]; PPP5C (BioGRID) [PMID 29141220]; PPP6C (BioGRID) [PMID 23864707]; PRKACA (IntAct) [PMID 32814053]; PRKAR2A (IntAct/BioGRID) [PMID 32707033]; PRKAR2B (IntAct/BioGRID) [PMID 26496610, 28514442, 33961781]; PRKN (BioGRID) [PMID 35509820]; PRP4K (BioGRID) [PMID 24981860].
CSNK1D interacts with PRPF38A (BioGRID) [PMID 24981860]; PRPF40A (BioGRID) [PMID 24981860]; PSAP (IntAct) [PMID 32814053]; PSEN2 (HPRD) [PMID 9990034]; PSPC1 (BioGRID) [PMID 24981860]; PTBP3 (IntAct) [PMID 22575643]; PTCD3 (IntAct/BioGRID) [PMID 32707033]; PTPN14 (BioGRID) [PMID 22948661]; PTPRD (IntAct/BioGRID) [PMID 22305495]; RAB1A (BioGRID) [PMID 26195667]; RAD23A (IntAct/BioGRID) [PMID 32707033, 32814053]; RAD23B (IntAct/BioGRID) [PMID 32707033]; RAF1 (BioGRID) [PMID 36244648]; RASAL2 (IntAct/BioGRID) [PMID 32707033]; RBM15B (BioGRID) [PMID 24981860]; RBM25 (BioGRID) [PMID 24981860]; RECQL4 (BioGRID) [PMID 29229926]; RET (BioGRID) [PMID 26638075, 32707033]; RHOJ (BioGRID) [PMID 26186194]; RIPK4 (IntAct/BioGRID) [PMID 26972000]; RMDN3 (BioGRID) [PMID 32877691]; RP2 (IntAct/BioGRID) [PMID 26186194, 28514442, 33961781]; RPN1 (IntAct) [PMID 28877994]; RPRD1B (IntAct) [PMID 28877994]; RPS19 (BioGRID) [PMID 24981860].
CSNK1D interacts with RPSA (IntAct/BioGRID) [PMID 24981860, 28877994]; RRBP1 (IntAct) [PMID 28877994]; RRP1B (BioGRID) [PMID 24981860]; RRS1 (IntAct/BioGRID) [PMID 32707033]; RSPRY1 (IntAct) [PMID 28877994]; RYBP (IntAct) [PMID 34316702]; S100B (IntAct) [PMID 32814053]; SAFB (IntAct) [PMID 28877994]; SART1 (BioGRID) [PMID 24981860]; SAV1 (BioGRID) [PMID 33961781]; SCARB1 (IntAct) [PMID 32814053]; SDC4 (IntAct) [PMID 28877994]; SEC13 (IntAct/BioGRID) [PMID 28877994, 32707033]; SEC16A (IntAct/BioGRID) [PMID 32707033]; SEC23A (IntAct) [PMID 28877994]; SEC23B (IntAct) [PMID 28877994]; SEC24C (IntAct) [PMID 28877994]; SEH1L (IntAct) [PMID 28877994]; SEMA7A (IntAct) [PMID 28877994]; SEPHS1 (IntAct) [PMID 28877994]; SEPTIN2 (IntAct) [PMID 28877994]; SEPTIN7 (IntAct) [PMID 28877994]; SERPINH1 (IntAct) [PMID 28877994, 32814053]; SET (IntAct) [PMID 28877994]; SETD1A (IntAct) [PMID 28877994].
CSNK1D interacts with SF1 (IntAct) [PMID 28877994]; SF3B4 (BioGRID) [PMID 24981860]; SFN (IntAct) [PMID 36931259]; SFPQ (IntAct) [PMID 28877994]; SGF29 (IntAct) [PMID 28877994]; SGTA (IntAct) [PMID 28877994]; SH3GL1 (IntAct) [PMID 28877994]; SH3KBP1 (IntAct) [PMID 28877994]; SHANK3 (IntAct/BioGRID) [PMID 21653829]; SHFL (BioGRID) [PMID 33961781]; SHKBP1 (IntAct) [PMID 28877994]; SIAH1 (IntAct) [PMID 32814053]; SIPA1L3 (IntAct) [PMID 28877994]; SLAMF6 (BioGRID) [PMID 33961781]; SLBP (IntAct) [PMID 28877994]; SMAD2 (IntAct/BioGRID) [PMID 18729074, 19139564]; SMAD3 (IntAct/BioGRID) [PMID 18729074, 19139564, 32814053]; SMAD4 (BioGRID) [PMID 19139564]; SMARCA4 (BioGRID) [PMID 30177679]; SMN1 (IntAct) [PMID 28877994]; SMN2 (IntAct) [PMID 28877994]; SMTN (IntAct) [PMID 28877994]; SMURF1 (BioGRID) [PMID 20804422]; SNAPIN (HPRD) [PMID 17101137]; SNCA (IntAct/BioGRID/HPRD) [PMID 10617630, 16618118, 25241761, 32814053].
CSNK1D interacts with SNIP1 (BioGRID) [PMID 24981860, 35945219]; SNRNP70 (IntAct) [PMID 28877994]; SNW1 (IntAct) [PMID 28877994]; SNX22 (IntAct/BioGRID) [PMID 32707033]; SNX24 (IntAct/BioGRID) [PMID 28514442, 32707033, 33961781]; SNX9 (IntAct) [PMID 28877994]; SOD1 (IntAct) [PMID 32814053]; SORBS1 (IntAct) [PMID 28877994]; SORBS2 (IntAct) [PMID 28877994]; SP100 (IntAct/BioGRID) [PMID 24981860]; SPINT1 (IntAct) [PMID 28877994]; SPTAN1 (IntAct) [PMID 28877994]; SPTBN1 (IntAct) [PMID 28877994]; SPTLC1 (IntAct) [PMID 32814053]; SQSTM1 (IntAct) [PMID 28877994]; SRC (IntAct) [PMID 28877994]; SRRM2 (IntAct) [PMID 28877994]; SRRT (IntAct) [PMID 28877994]; SSMEM1 (IntAct/BioGRID) [PMID 28514442, 33961781]; SSR1 (IntAct) [PMID 28877994]; STOML2 (IntAct) [PMID 28877994]; STON2 (IntAct) [PMID 28877994]; STOX2 (IntAct/BioGRID) [PMID 32707033]; SYDE2 (BioGRID) [PMID 32203420]; TAF2 (BioGRID) [PMID 24981860].
CSNK1D interacts with TANK (IntAct/BioGRID) [PMID 30561431]; TARDBP (IntAct) [PMID 32814053]; TAX1BP1 (BioGRID) [PMID 33545068]; TDP1 (IntAct/BioGRID) [PMID 28514442, 33961781]; TEX264 (BioGRID) [PMID 26186194]; TGFBR1 (BIND) [PMID 15761153]; TGFBR2 (IntAct) [PMID 32814053]; TLE5 (BioGRID) [PMID 33754069]; TMEM131L (IntAct/BioGRID) [PMID 32707033]; TMEM74 (BioGRID) [PMID 33961781]; TMPRSS4 (IntAct) [PMID 32814053]; TMTC4 (BioGRID) [PMID 33961781]; TNIP2 (IntAct/BioGRID) [PMID 30561431]; TOP2B (BioGRID) [PMID 32015321]; TOX4 (BioGRID) [PMID 24981860]; TP53 (IntAct/BioGRID/HPRD) [PMID 9349507, 16870621, 17101137, 18246126, 25241761]; TRA2A (BioGRID) [PMID 26186194]; TRIM25 (BioGRID) [PMID 29117863]; TRIM3 (IntAct/BioGRID) [PMID 32296183]; TRIM67 (BioGRID) [PMID 36215168]; TRIM9 (IntAct/BioGRID) [PMID 25416956]; TSR1 (BioGRID) [PMID 35271311]; TUBG1 (IntAct/BioGRID) [PMID 32707033]; UBE2M (IntAct/BioGRID) [PMID 32707033]; UBR4 (IntAct/BioGRID) [PMID 32707033].
CSNK1D interacts with ULK2 (IntAct) [PMID 20562859]; UNC45A (IntAct/BioGRID) [PMID 32707033]; USP16 (BioGRID) [PMID 22939629]; UTP14A (IntAct) [PMID 32814053]; VPS13B (IntAct/BioGRID) [PMID 28514442, 32707033, 33961781]; VPS29 (IntAct) [PMID 32814053]; WDR5 (IntAct/BioGRID) [PMID 32707033]; XPO1 (BioGRID) [PMID 26673895]; XRCC4 (IntAct/BioGRID) [PMID 32707033]; YWHAE (IntAct) [PMID 36931259]; YWHAH (IntAct/BioGRID) [PMID 32707033]; YWHAZ (BioGRID) [PMID 15003508]; YY1 (BioGRID) [PMID 24981860]; ZBTB8A (IntAct/BioGRID) [PMID 32296183]; ZDHHC17 (IntAct/BioGRID) [PMID 24705354]; ZNF618 (IntAct/BioGRID) [PMID 28514442, 32296183, 33961781]; ZSWIM8 (IntAct/BioGRID) [PMID 32707033].